multiple congenital anomalies-hypotonia-seizures syndrome 1
Mus musculus, Alliance of Genome Resources disease annotations

A multiple congenital anomalies-hypotonia-seizures syndrome that is characterized by neonatal hypotonia, lack of psychomotor development, seizures, dysmorphic features, and variable congenital anomalies involving the cardiac, urinary, and gastrointestinal systems and has material basis in homozygous mutation in the PIGN gene on chromosome 18q21.

Identifier: DOID:0080138
Synonyms: glycosylphosphatidylinositol biosynthesis defect 3; GPIBD3; MCAHS1
Parent terms: is a autosomal recessive disease; is a multiple congenital anomalies-hypotonia-seizures syndrome
Evidence codes: IEA electronic annotation

Associated genes (1):
- Pign (phosphatidylinositol glycan anchor biosynthesis, class N): implicated via orthology, IEA based on PIGN (Hsa)
